GO term: mitotic spindle assembly checkpoint signaling
Species: Homo sapiens
Database: Gene Ontology annotations
Description: A mitotic cell cycle checkpoint that delays mitotic sister chromatid separation and consequently the mitotic metaphase/anaphase transition until the spindle is correctly assembled and chromosomes are attached to the spindle. Spindle assembly checkpoint signaling begins with the activated Mph family kinase, and results in the inhibition of the Anaphase Promoting Complex and its activator Sleepy/Cdc20 by the mitotic checkpoint complex (MCC).
Identifier: GO:0007094
Synonyms: mitotic cell cycle spindle assembly checkpoint; mitotic checkpoint; mitotic spindle assembly checkpoint; mitotic spindle assembly checkpoint signalling; signal transduction involved in mitotic cell cycle spindle assembly checkpoint; signal transduction involved in mitotic spindle assembly checkpoint
Parent terms: is a negative regulation of mitotic metaphase/anaphase transition; is a spindle assembly checkpoint signaling; is a mitotic spindle checkpoint signaling
Aspect: biological process
Evidence codes: IBA biological aspect of ancestor; IDA direct assay; IEA electronic annotation; IMP mutant phenotype; ISS sequence or structural similarity; NAS non-traceable author statement; TAS traceable author statement

Genes annotated directly (29):
- APC (APC regulator of Wnt signaling pathway): acts upstream of or within, IMP PMID:17227893
- ATM (ATM serine/threonine kinase): involved in, IMP PMID:11943150
- BIRC5 (baculoviral IAP repeat containing 5): involved in, IMP PMID:12805209
- BUB1 (BUB1 mitotic checkpoint serine/threonine kinase): involved in, IMP PMID:18995837; IEA; IBA
- BUB1B (BUB1 mitotic checkpoint serine/threonine kinase B): involved in, IDA PMID:10477750; NAS PMID:11535616; IMP PMID:20220147; IEA; 1 more
- BUB3 (BUB3 mitotic checkpoint protein): involved in, NAS PMID:11535616; IBA
- CDC20 (cell division cycle 20): involved in, NAS PMID:11535616
- CENPF (centromere protein F): involved in, NAS PMID:12974617
- HASPIN (histone H3 associated protein kinase): involved in, IMP PMID:23071153
- IK (IK cytokine): involved in, IMP PMID:22351768
- KLHL22 (kelch like family member 22): involved in, IMP PMID:23455478
- KNTC1 (kinetochore associated 1): involved in, IDA PMID:11146660; IBA
- MAD1L1 (mitotic arrest deficient 1 like 1): involved in, IDA PMID:18981471; IMP PMID:36322655; IMP PMID:9546394; NAS PMID:9546394; 2 more
- MAD2L1 (mitotic arrest deficient 2 like 1): involved in, NAS PMID:11535616; IDA PMID:18981471; IMP PMID:23509069; IBA
- MAD2L2 (mitotic arrest deficient 2 like 2): involved in, TAS PMID:10366450
- NDC80 (NDC80 kinetochore complex component): involved in, NAS PMID:18455984
- NUF2 (NUF2 component of NDC80 kinetochore complex): involved in, NAS PMID:18455984
- PLK1 (polo like kinase 1): involved in, IMP PMID:23455478
- SPC24 (SPC24 component of NDC80 kinetochore complex): involved in, NAS PMID:18455984
- SPC25 (SPC25 component of NDC80 kinetochore complex): involved in, NAS PMID:18455984
- SPDL1 (spindle apparatus coiled-coil protein 1): involved in, IEA
- TEX14 (testis expressed 14, intercellular bridge forming factor): involved in, IEA; ISS; IBA
- TPR (translocated promoter region, nuclear basket protein): involved in, IMP PMID:20133940
- TRIP13 (thyroid hormone receptor interactor 13): involved in, IMP PMID:28553959
- TTK (TTK protein kinase): involved in, TAS PMID:10366450; IDA PMID:18243099; IBA; IEA
- ZNF207 (zinc finger protein 207): involved in, IMP PMID:24462186; IMP PMID:24462187; IBA
- ZW10 (zw10 kinetochore protein): involved in, IDA PMID:11146660; IMP PMID:15824131; IBA
- ZWILCH (zwilch kinetochore protein): involved in, IMP PMID:15824131; IBA
- ZWINT (ZW10 interacting kinetochore protein): involved in, IDA PMID:15485811; IBA

Complexes and other annotated entities (3):
- Mitotic Checkpoint Complex: involved in, NAS PMID:11535616
- Ndc80 complex: involved in, NAS PMID:18455984
- Mitotic spindle assembly checkpoint Mad1 complex: involved in, IMP PMID:9546394
